Organism: Schizosaccharomyces pombe
Source: PomBase single-locus phenotype annotations

Genes whose perturbation gives this phenotype (1):
- bgs1 (primary septum and spore wall linear 1,3-beta-glucan synthase catalytic subunit Bgs1): cps1-12 (unknown, Not assayed or wild type, Enzyme assay data) PMID:9401022

Phenotype: increased glucosyltransferase activity
A molecular function phenotype in which the observed rate of a glucosyltransferase activity is increased.
Identifier: FYPO:0001089
Parent terms: is a increased catalytic activity; is a abnormal glucosyltransferase activity
